GO term: biological process involved in symbiotic interaction
Species: Candida tropicalis MYA-3404
Database: Gene Ontology annotations
Description: A process carried out by gene products in an organism that enable the organism to engage in a symbiotic relationship, a more or less intimate association, with another organism. The various forms of symbiosis include parasitism, in which the association is disadvantageous or destructive to one of the organisms; mutualism, in which the association is advantageous, or often necessary to one or both and not harmful to either; and commensalism, in which one member of the association benefits while the other is not affected. However, mutualism, parasitism, and commensalism are often not discrete categories of interactions and should rather be perceived as a continuum of interaction ranging from parasitism to mutualism. In fact, the direction of a symbiotic interaction can change during the lifetime of the symbionts due to developmental changes as well as changes in the biotic/abiotic environment in which the interaction occurs. Microscopic symbionts are often referred to as endosymbionts.
Identifier: GO:0044403
Parent terms: is a biological process involved in interspecies interaction between organisms
Child terms with annotated genes: multi-species biofilm formation (8); biological process involved in interaction with host (119); biological process involved in interaction with symbiont (2)
Aspect: biological process
Evidence codes: IEA electronic annotation

Genes annotated directly: acts upstream of or within, IEA (13):
WOR2 AHR1 CZF1 CTRG_05638 WOR4 CHT2 OFI1 NGS1 CPH2 WOR3 HEX1 INT1 WOR1

Further genes annotated to more specific terms (123):
- AAF1 (C2H2-type transcription factor AAF1)
- ACE2 (DNA-binding transcription factor)
- ACO1 (aconitate hydratase)
- ADH1 (Adh1p)
- ALS6 (Als6p)
- ARP2 (actin-related protein 2)
- BCR1 (transcription factor BCR1)
- BGL2 (glucan 1,3-beta-glucosidase)
- BIG1 (Big1p)
- BRG1 (GATA-type transcription factor BRG1)
- CAP1 (DNA-binding transcription factor)
- CAT1 (catalase A)
- CDC10 (septin)
- CDC19 (pyruvate kinase)
- CEK1 (mitogen-activated serine/threonine-protein kinase)
- CNB1 (calcineurin regulatory subunit B)
- CPH1 (homeodomain family transcription factor)
- CTRG_00477 (uncharacterized protein)
- CTRG_00478 (uncharacterized protein)
- CTRG_01132 (uncharacterized protein)
- CTRG_01201 (putative metalloreductase)
- CTRG_01741 (NRAMP family metal ion transporter)
- CTRG_01783 (inosine-5'-monophosphate dehydrogenase IMD2)
- CTRG_01856 (uncharacterized protein)
- CTRG_02074 (uncharacterized protein)
- CTRG_02113 (pepsin-like aspartic protease)
- CTRG_02182 (uncharacterized protein)
- CTRG_02226 (peroxiredoxin)
- CTRG_02229 (uncharacterized protein)
- CTRG_02354 (uncharacterized protein)
- CTRG_02894 (lysophospholipase 2 precursor)
- CTRG_02903 (uncharacterized protein)
- CTRG_03052 (lipase family protein)
- CTRG_03786 (uncharacterized protein)
- CTRG_03808 (uncharacterized protein)
- CTRG_04738 (uncharacterized protein)
- CTRG_04891 (serine-type carboxypeptidase)
- CUP2 (Cup2p)
- CUP5 (H(+)-transporting V0 sector ATPase subunit c)
- CWH41 (Cwh41p)
- CYB2 (Cyb2p)
- CYR1 (adenylate cyclase)
- ECE1 (candidalysin)
- EFH1 (KilA-N domain-containing transcriptional regulator EFH1)
- ENG1 (endo-1,3(4)-beta-glucanase)
- ENO1 (phosphopyruvate hydratase)
- FAS2 (trifunctional fatty acid synthase subunit)
- FBA1 (fructose-bisphosphate aldolase)
- FTR1 (high-affinity iron permease)
- GOA1 (Goa1p)
- GPM1 (phosphoglycerate mutase)
- GPR1 (Gpr1p)
- HAP43 (Hap43p)
- HIS4 (trifunctional histidinol dehydrogenase/phosphoribosyl-AMP cyclohydrolase/phosphoribosyl-ATP diphosphatase)
- HMX1 (Hmx1p)
- HSL1 (protein kinase)
- HSP70 (Hsp70 family chaperone)
- HXK1 (hexokinase 1)
- IRS4 (Irs4p)
- KEX2 (kexin)
- MAD2 (spindle checkpoint protein)
- MET6 (5-methyltetrahydropteroyltriglutamate-homocysteine S-methyltransferase)
- MNN10 (alpha-1,6-mannosyltransferase)
- MNT1 (alpha-1,2-mannosyltransferase KTR1)
- MNT2 (alpha-1,2-mannosyltransferase KRE2)
- MP65 (putative family 17 glucosidase)
- MRR2 (Mrr2p)
- MSB1 (Msb1p)
- MSS11 (Mss11p)
- NCE103 (carbonate dehydratase)
- NMD5 (Nmd5p)
- PDE1 (3',5'-cyclic-nucleotide phosphodiesterase PDE1)
- PDE2 (3',5'-cyclic-nucleotide phosphodiesterase)
- PEP7 (Pep7p)
- PGA1 (Pga1p)
- PGK1 (phosphoglycerate kinase)
- PHO84 (phosphate transporter)
- PHR1 (Phr1p)
- PMT1 (dolichyl-phosphate-mannose-protein mannosyltransferase)
- PRA1 (Pra1p)
- RAS1 (Ras family GTPase)
- RCA1 (Rca1p)
- RFX2 (Rfx2p)
- RGT1 (Rgt1p)
- RHR2 (glycerol-1-phosphatase)
- RIM101 (alkaline-responsive transcriptional regulator)
- RIM13 (Rim13p)
- RIM20 (Rim20p)
- RIM8 (Rim8p)
- ROT2 (glucan 1,3-alpha-glucosidase ROT2)
- SAP10 (aspartyl protease SAP10)
- SAP9 (aspartyl protease)
- SCH9 (serine/threonine protein kinase)
- SEF1 (Sef1p)
- SHE3 (She3p)
- SIR2 (Sir2p)
- SMI1 (Smi1p)
- SNF5 (Snf5p)
- SSB1 (Hsp70 family ATPase)
- SSD1 (mRNA-binding translational repressor)
- SSK1 (mitogen-activated protein kinase kinase kinase)
- SSN3 (cyclin-dependent serine/threonine protein kinase)
- SSR1 (Ssr1p)
- SUN41 (putative glucosidase)
- SWI1 (Swi1p)
- TDH3 (glyceraldehyde-3-phosphate dehydrogenase (phosphorylating))
- TEC1 (transcription factor TEC1)
- TEF1 (translation elongation factor EF-1 alpha)
- TPI1 (triose-phosphate isomerase)
- TPK2 (cAMP-dependent protein kinase catalytic subunit)
- UGA3 (Uga3p)
- URA3 (orotidine-5'-phosphate decarboxylase)
- UTR2 (Utr2p)
- VMA11 (H(+)-transporting V0 sector ATPase subunit c')
- VMA4 (H(+)-transporting V1 sector ATPase subunit E)
- VPS11 (tethering complex subunit)
- VPS51 (Vps51p)
- XOG1 (glucan 1,3-beta-glucosidase)
- YCK2 (serine/threonine protein kinase)
- ZCF1 (Zcf1p)
- ZCF13 (Zcf13p)
- ZCF18 (Zcf18p)
- ZCF29 (Zcf29p)
